# protein tyrosine phosphatase activator activity

Organism: Xenopus tropicalis
Source: Gene Ontology annotations
Aspect: molecular function
Evidence codes: IBA biological aspect of ancestor

Binds to and increases the activity of a phosphotyrosine phosphatase, an enzyme which catalyzes of the removal of a phosphate group from a tyrosyl phenolic group of a protein.

Genes annotated directly (1):
- ptpa (protein phosphatase 2 phosphatase activator): enables, IBA

Identifier: GO:0008160
Parent terms: is a protein phosphatase activator activity
